Organism: Homo sapiens
Source: ChEA3 tissue library, retina
Content: genes co-expressed with the factor in samples of this tissue

Co-expressed genes (300):
ZNF678, N4BP2, LCORL, ZMYM2, CENPC, PTBP2, ANKRD31, ZNF292, BDP1, ATM, HADHAP1, RASGEF1B, SLCO5A1, MTCL3, AC092835.2, RIF1, ZSCAN23, RBM12B, RFX3, KIAA1958, KCNA3, GUSBP9, ANKRD36C, ZNF138, RAB39A,
TAS2R64P, ATAD2B, ANKRD26, RADIL, TBL1XR1, CCDC138, H2BC3, ERCC6L2, ZBTB37, LCOR, KBTBD6, NFXL1, AC006042.8, DEUP1, GPATCH2, PCDHA5, TAS2R20, AKT3, WDR33, ZNF107, PHF14, PLCL2, PAPOLG, TAF13P2, PCDHA3,
CHD7, TAS2R19, ACVR2B, C10orf105, RP11-1023L17.1, ZNF644, ADGRB3, HAUS1P3, AC007256.5, PHIP, STXBP5L, QTMAN, GPR22, MPHOSPH9, ACTG1P18, ANGEL2, ZNF451, BEND4, CEP97, TMEM170B, ADGRV1, TAS2R13, ARHGEF33, CPSF6, LARP1B,
GADD45G, FARP2, YAF2, HMBOX1, PCM1, CEP295, RP11-673D15.7, AF131215.1, ZDHHC21, TUBA5P, RP11-974F13.5, POU2F1, TAS2R46, ALG10, GPRIN3, RP11-1036F1.1, USP37, GUSBP2, TAS2R15P, ZNF660, PSAPL1, AC092881.1, PTP4A2P2, TTC21B, RP11-568G11.4,
CXCR6, CHD1, CNTRL, ZNF484, NSUN6, CAND1, RP11-500K19.2, PHB1P4, ZNF462, RIMKLBP2, RP11-631M21.7, TAS2R14, SUGT1, RP11-74E24.2, GAPDHP42, TAS2R30, GUCY1A2, CNTLN, SPICE1, RP11-33B1.1, TAS2R12P, ZBTB10, ZNF670, MTX3, ACVR2A,
ANKRD36, RC3H1, KRT18P63, H2BC27P, BTG1P1, TAS2R31, ZNF736, AC159540.14, DCP2, TRIM13, PCDHA8, ZNF638, NHLRC2, KRIT1, RP11-576C12.1, TRDMT1, SECISBP2, ARMC8, AC002429.4, ZNF718, CDH12P2, CLDN20, GUF1, FAM185A, RP11-87O11.1,
SLC38A9, RNF138P1, RP11-486G15.1, OSBPL9P4, NECAP1P2, GUSBP3, SP4, RP11-369K16.1, RP11-311B14.1, RIPPLY2, DCAF16, SHPRH, ANGPTL3, SACS, ZGRF1, DDX18P5, RP11-213G2.3, RP11-367O10.1, TAS2R18P, RP11-606P2.1, FRYL, SP3, ZBTB44, HINT1P2, PTCD3,
CCDC60, KRR1P1, AC073410.1, RP11-476C8.2, AC125232.1, BCL11A, SRSF12, TET1, PNPT1P1, PCDHGB8P, FABP7P1, CDKAL1, STX19, CEP350, PRR4, PMS1, MRPL22P1, ATF7IP, TRIM33, RP11-573M3.3, ZNF33B, RP11-508N12.3, RP3-509L4.3, RP11-10G15.4, H2AC16,
ANKRD20A2P, FCF1P5, RP11-313C15.2, CNOT6L, TTC23L, RP11-1264N5.1, RP11-263K4.1, KDM5A, THAP9, RANBP2, BIRC6, TAS2R50, KRT18P6, PRDX3P4, CBR4, PTPN4, RP11-162G10.1, CROCCP3, ZNF250, NAA16, NUDT19P4, PDS5B, ACMSD, TMEM161B, ZSCAN12,
H2BC8, VDAC2P2, FASTKD1, UBR5, FZD3, SNX13, RP11-393I2.2, AGBL3, KIF27, LRRC34, MAP3K4, DST, NDUFAF7, KIAA1586, PIGFP2, WRN, WDFY3, KRT17P8, ZRANB3, MATR3, RP11-174C7.3, LRRC70, ZNF197, MTF2, AC073052.1,
ATP6V1G1P4, FOXN2, AFG2A, TEX15, CBX5P1, SEPSECS, ZNF124, ZNF354C, RP5-916O11.3, RP11-378J18.6, KLHL23, ZNF454, MDM4, PCDHGB9P, FBXL4, FAM184A, TUT4, TAS2R63P, PCF11, RP5-1021I20.4, SUV39H2, RP11-15B24.3, NRARP, PBX1, TRMT10B,
QSER1, ZNF518A, ANKRD36B, OTUD4P1, AC083862.6, SUGT1P3, SPATA1, SPAST, HMGB1P41, PSPC1, EGLN3P1, ZBTB11, RP11-480I12.2, BAZ2B, ZNF732, RP11-723O4.6, TPR, NAA35, PCDHA13, CEP162, SNRPGP18, AC140076.1, CREB1, ALDH7A1P2, PHF3

Transcription factor: ZNF141 (zinc finger protein 141)
